Organism: Homo sapiens
Source: miEAA, NPInter mature

microRNAs (5):
- hsa-miR-423-5p
- hsa-miR-379-3p
- hsa-miR-4770
- hsa-miR-143-3p
- hsa-miR-6088

microRNA set: NONHSAG025974
